Organism: Mus musculus
Source: TFLink, small- and large-scale evidence (part 2 of 2)

Targets, continued:
Znrf1, Nbeal2, Kctd10, Bap1, Usp10, Slc47a2, Impa2, Fam13c, Fam161a, Slc25a19, Mrpl24, Inhca, Maip1, Rad1, Gtf3c4, Piwil1, Iah1, Psmb3, Vrk2, Odad4, Pax5, Pde4b, Dcaf5, Slc9a9, B3galt6,
Il23a, Cacna2d2, Acot6, Gng5, Klhdc10, Dmac1, Nav2, Ninj1, Unc45b, Usp8, Capn1, Trappc6b, Dnajc15, Mxi1, Bloc1s6, Dolpp1, Slc6a12, Ice2, Lnpk, Ano4, Fgf9, Tmco6, Tnpo1, Ankrd12, Tspan31,
Syt2, Rock1, Lrtm1, Dis3l2, Gar1, Dnajc13, Huwe1, Ptpn4, Mettl22, Tfeb, Mad1l1, Hhipl2, Stk25, Tbk1, Vps54, Eif1b, Klf2, Sdad1, Srp68, Wdr4, Wfdc3, Atp8b2, Pcmtd2, Pex10, Ylpm1,
Dync2li1, Nek7, Gm9776, Hmcn1, Septin10, Prrt1b, Rbm6, Atad2, Zfp65, Wdr17, Akt1s1, Rnf20, Noa1, Snrpg, Slc35f5, Eif5, Leprot, Pmp22, Spata6, Phf10, Entpd5, Lemd2, Snw1, P4htm, Fbxw8,
Xbp1, Dusp16, Smc5, Sox6, Scg3, Map2k2, Hscb, Zfp426, Kat7, Cyp2j9, Vamp2, Zng1, Calr, Ppp2r5a, Arsk, Troap, Camk2n2, Ulk2, Nol8, Clcn7, Cebpzos, Grid2ip, Ndfip1, Dock1, Ssr2,
Ptpn12, Zfp738, Rab31, Calb2, Egr2, Casp4, Gtf2h4, Cdc7, Nrg3, Haus1, Prmt9, Gtf2h3, Srsf7, Slc38a1, Gpr146, Wdr70, Ppp2r2d, Ccdc149, Lgi3, Tbce, Dact3, Myh9, Lrrc8b, Faap20, Lpar1,
Trpc4ap, Plscr3, Arpc5l, Eapp, Vps13d, Mms19, Sowahc, Abcc5, Prmt5, Peg12, Coq10b, Srebf2, Ssc4d, Foxa3, Rpl7, Pitx2, Zdhhc17, Kcnh2, Cfap20, Lfng, Pcgf5, Tmc6, Cdhr18, Chd7, Fdx2,
Dusp10, Esco1, Zc3h4, Crebzf, Rbm17, Pdcd5, Gas2, Mfap1b, Reps1, Nsl1, Ptbp3, Evx1, Prr23a1, Gorab, Rnf146, Ficd, Sdhd, Vps50, Dnmt3b, Zdhhc23, Eprs1, Osbpl1a, St13, Homez, Unc119,
Rft1, Nup93, Mcee, Pias3, Hdac5, Xpo5, Pls1, Aste1, Psat1, Frg2f1, Islr, Pheta2, Cage1, Twf2, Wdr53, Nptx1, Chmp3, Pemt, Tpra1, Hivep2, Fars2, Uso1, Alkbh7, Pdrg1, Nlgn2,
Kalrn, Gprin3, Dnajc19, Edem1, Cd2bp2, Ccdc43, Rab11fip2, Foxp1, Ago2, Cdc42, Acp2, Nkiras2, Bcl7c, Gpatch8, Aldh16a1, Rabl2, Sstr3, Palb2, Ran, Cul4a, Zfp365, Tmem132a, Gmnn, Pdha1, Haus6,
Map1lc3a, Capn3, Map3k5, Sh3tc2, Nat9, Kdm5b, Nol7, Akap10, Smim7, Slc25a28, Dcp1b, Tbrg4, Grin2b, Lgalsl, Kank2, Cisd3, Ferry3, Cep152, Gpat3, Setd2, Stard3nl, Ddx56, Cds2, Rsad2, Man1a,
Sf1, Stk10, Tnfrsf1a, Igfbp2, Usp19, Dync1h1, Asic3, Snrnp27, Rnf123, Tcf7l2, Fubp3, Rps8, Strn4, Kmt2b, Gnas, Osbpl2, Mars1, Tomm40l, Igfbp4, Cbfa2t2, Agk, Nucleolin, Rps13, Commd3, Stox1,
Tfe3, Rbm25, Ints5, Add1, Lrrc24, Snrpd1, Flcn, Tle4, Dnajb6, Stx18, Zbtb10, Loxl1, Egln2, Rsad1, Ndufs7, Wrnip1, Hnrnpdl, Ncoa4, Nudt5, Gpbp1l1, Mtmr10, Suco, Ston2, Mcoln2, Isca2,
Mrpl32, Septin9, Pfn4, 4933415A04Rik, Gm43552, Emc1, Atp6v0c, Cdca2, Dnajc25, D930048N14Rik, Txndc9, Sema6d, Nmb, Calhm5, Dusp14, Mlxip, Timm13, Aasdh, Tnk2, Ppp1r7, Slc39a3, Klc3, Zfp276, Zfp696, Upf3a,
Fancf, Rnf157, Snd1, Rpl38, Acsf3, Mkrn1, Eif2b1, Anxa6, Tmco1, Notum, Ro60, Tmem135, Atp7a, Pus3, Cdyl2, Serpina3i, Mapkap1, H1f8, Stx11, 4930447C04Rik, Ehd1, Oxct1, Plekhm1, Ccnd3, Slc16a3,
Slc38a2, Rtcb, Gm11149, Cox4i1, Tm2d2, Primpol, Tcp11l1, Prepl, Pde4d, Hs3st1, Plk2, Ccn1, Adgra3, Pfdn5, Foxred2, Acaca, Uhrf1, Sema6a, Acsl6, Atp6v1b2, Mrpl12, Septin2, Rnf6, Plaa, Kit,
Mtnd5, Snrnp48, Mmp14, Zfyve21, Rgs3, Stard5, Pkdcc, Flnc, Spart, Slc16a6, Mrpl58, Fam3c, Kif19a, Odf2, Prr14l, Sos2, Tmem267, Vps25, Itgb5, Rnf24, Ift56, Ubqln4, Arl4c, Col6a3, Prr12,
Trps1, Slc20a1, Klra2, Arhgef7, Runx1t1, Slc9a8, Zcchc9, Appl1, Lrrc20, Cep57l1, Ncbp2as2, Zfp641, Pde11a, Rpl10, Polg2, Zcrb1, Slc25a44, Usp12, Kif18a, Dctn2, Tatdn2, Mark3, Zpr1, Plaat5, Cebpg,
Ttc39d, Shc4, Orc3, Eif4g1, Tmub1, Pkn2, Slc30a4, Lingo2, Malsu1, Sc5d, Dus2, Stat5b, Rock2, Nop14, Mfhas1, Ahdc1, Tsfm, Hmox1, Atp6v0b, Trib3, Dctn6, Retsat, Abcd3, Mib2, Tyw3,
Dnpep, Rasl10a, Tmbim6, Mfsd1, Ncbp2, Mfap3l, Psen1, Adk, Snx33, Irak3, Hhat, Fgfr1, Fgf21, Tmem9b, Phykpl, Erlin1, Map4, Antkmt, Trim23, Ing2, Chmp1a, Medag, Zfp688, R3hdm1, Sft2d2,
Ubqln1, Dstn, Tsku, Wdhd1, Mef2d, Ube2j2, Kctd9, Zfp282, Zfp558, Hmgcr, Pa2g4, Mnat1, Nktr, Nup50, Actr2, Galnt3, Itpk1, Sympk, Ndufs5, Slfn8, Haus3, Pgam1, Poln, Usp28, Tmem126a,
Tmem179b, Tspyl1, Pdxdc1, Pced1a, Ap5s1, Samd12, Zdhhc21, Nop2, Washc1, Cep104, Homer1, Gnpnat1, Ercc6l2, Nelfb, 1700028K03Rik, Celf2, Aff1, Pcdh8, Commd4, Ift122, Ift70b, Zfp62, H2ac25, Naa20, Sacm1l,
Tfb2m, Srrm3, Ttll1, Rnps1, Rimklb, Vwa8, 1810062G17Rik, Gpm6b, Pfkfb3, Copa, Sel1l3, Zbtb44, Stag1, Rps20, Chpf2, Tbc1d4, Tmem131, Bmp2, Slc1a4, Tcte2, Smad3, Ubl5, Slc22a15, Coq9, Trim56,
Ark2n, Serpina3g, Serp1, Niban2, P4ha2, E2f4, Spryd7, Arl5c, Impact, Dhx40, Fam241b, Mrps33, Arl1, Dok6, Lmod1, Sec31a, Enkd1, Rnf7, Stx16, Syt9, Kbtbd2, Tbc1d24, Dapk3, Tmcc1, Dbr1,
Rasl11a, Guk1, Rabgap1l, Yif1b, Herc3, Pofut1, Rps6, Dusp12, Sugct, Slc2a10, Vangl1, Tbx4, Csgalnact1, Zfand1, Tubb3, Fam222a, Lrig3, Lemd3, Sin3a, Npm1, Rabif, Scaf8, Ptpn9, Ptpn18, Xpo6,
Bag5, Egln1, Zfp605, Add3, Zfp740, Hs1bp3, Tbc1d8b, Syn1, Kat14, Krt80, Nab2, Samd4, Adgrl3, Faim, Adora2b, Synpo2, Tmem128, Arid5b, Vamp1, Tbc1d17, Ank1, Cep170, Tbrg1, Cpe, Clk4,
Plcb3, Trdmt1, Cdc34, Psenen, Slco4a1, Tmem126b, Snip1, Tcf25, Rexo2, Fam13b, Psmg2, Fn1, Phlpp1, H2ac23, Dip2b, Smad2, Ebf3, Zfp36l1, Coa8, Cntnap4, Frmd8, Lnx2, Eif1a, Mphosph10, Ttc19,
Hspb1, Ppcdc, Fbxo46, Kif3c, Obscn, Dagla, Usp46, Zfp185, Focad, Esco2, Macir, Qng1, Otud4, Vps53, Ermp1, Dgat1, Grin1, Rfx1, Il6ra, Ing4, Dock6, Ocel1, Taf6l, Gm10722, Psmc3,
Hsd17b13, Prkca, Lrrc8c, Eml5, Bod1l, Mbd2, Ddx24, Isg20l2, Cers2, Rplp2, Gucd1, Snx13, Ttll4, Tigar, Mtnd2, Cdkl2, Ube3c, Gemin4, Snap47, A830005F24Rik, Slc37a1, Zscan29, Alkbh5, Cant1, Acap2,
Lins1, Fcmr, Ezr, Zfp24, Arid3b, Ube2w, Pex1, Ccsap, Slc35e3, Mrpl49, Dnajc27, Cgas, Exosc8, Sox9, Sash1, Otulinl, Pop4, Gtpbp8, Tmprss9, Wdr75, Wbp11, Clk3, Dcaf11, Desi1, Gm42878,
Plcd3, 4930408O17Rik, Etv5, Rhbdl1, Lmo4, Atp5mc3, Rad9b, Prkd2, Zeb1, Bzw1, Far1, Map3k2, Gne, Atf6, Col2a1, Babam2, Clstn2, Ago3, Ndufaf3, Pomp, Gpc4, Mrpl48, Rhebl1, Arglu1, Sesn2,
Dstyk, Cnih1, Il13ra2, Prdm1, Sh3d19, Ubr5, Stxbp4, Mocs2, Ercc4, Exosc3, Diaph3, Ranbp3, Gm11175, Slc11a2, Slc35e2, St3gal5, Fip1l1, Tcerg1, Ttc5, Lmtk2, Lrrc51, Thumpd2, Agxt, Fgf2, Atxn2l,
Zbtb47, Tet3, Ptov1, Ets1, Ctps1, Tbck, Tcta, Cxcl1, Fam53a, Zfp266, Mras, Mical2, Cinp, Nrxn2, Wbp2, Neu2, Ciao1, Lrrk2, Ndufa13, Micall1, Srp19, Siral2, Bphl, Rxylt1, Ralgapa1,
Mrpl45, Pde10a, Ccdc61, Zfp628, Arfrp1, Tmem179, Mettl4, Tep1, Fbxw11, Cpne1, Fryl, Nrip2, Cav2, Rce1, Plxna1, Mob3c, Rab5a, Csnk1g3, Spata2, Gjb4, Gnb2, Atp5mk, Pts, Txndc5, Plekhg3,
Maff, Raly, Gm20422, Slc35g2, Krit1, Srebf1, Arhgap44, Dph5, Tpt1, Morc2a, Ddx50, Mme, Sfmbt1, 2410002F23Rik, Tsc2, Rcbtb2, Srfbp1, Gimap5, Taco1, 9430015G10Rik, Mob1b, Pm20d2, Eif5b, Mtg1, Polr2h,
Srr, Ece2, Ifit1, Rbmxl1, Gls, Morf4l2, Las1l, Rgs22, L2hgdh, Cyb5r4, Bscl2, Nfx1, Eif4a3l1, Zbtb41, Dpf1, Tbc1d1, Snapc3, Hadhb, Pacs1, Macf1, Cnbp, Kmt5b, Rbpms, Cenpi, Tfap4,
Cyth3, Nemp2, Armc8, Atp13a2, Chd2, Casd1, Brk1, Plcl1, Xkr4, Myrip, Nav1, Prdm6, Klhl7, Hmg20b, Adgrg6, Gtf3c5, Wdfy3, Zfp428, Rc3h1, Cass4, Slc10a7, Btbd1, Hadh, Bcl2l11, A230052G05Rik,
Bcan, Glg1, Mknk2, Drg2, Uba7, Fez2, Eaf2, Snx7, Gm42674, Camk2a, Zranb1, Pdk1, Frmd4b, Dnajb11, Zfp808, Dhrs9, Marchf8, Pdzrn3, Timm22, Dnaja1, Bcl7a, Sufu, C1qtnf7, Sertad2, Metrnl,
Sobp, Ccp110, Gli2, Mtcp1, Elavl1, Phldb2, Prpsap1, Gm10715, Slc39a6, Ddx23, Ccnc, Trim46, Mtus2, Dcaf12, Tsn, Psme2, Pja2, Nin, Cygb, Lnpep, Timm8b, Rbm34, Pcna, Rab39b, Mdn1,
Shcbp1, Alg12, Pop5, Cln5, Hdlbp, Atp5mc2, Zfp938, Ecd, Avl9, Dap, Pou2af3, Pex6, Mettl25b, Efr3b, Pank2, Slc35b3, Pik3ip1, Ccdc92, Enpep, Clp1, Ifi44, Zc3hc1, Trmt61a, Gjd2, Gfra3,
Brcc3, Gabra2, Tnpo2, Btbd18, E4f1, Sik2, Dennd6a, Ttc14, Trmt112, Spaca9, Syt7, Mtarc2, Dnajc30, Ppp3ca, Gcnt4, Mcm6, Stx6, Vti1a, Zgrf1, Naa60, Dync2i1, Myo1c, Klhl28, Mta3, Rai14,
Rnf214, Gfod2, Isca1, H1f10, Tubd1, Csrp1, Bicd2, Mier2, Fbxo21, Gle1, Fam20c, Cxcl12, Txndc11, Usp13, Gpt2, Hagh, Rps6kb1, Elapor2, Jpt2, Gfra1, Upf1, Hmgcl, Dtd2, Nup153, Mllt1,
Hmg20a, Rpl14, Cplane1, Lsg1, Ube2a, Src, Mettl26, Rrn3, Fbxo32, Psmg3, Tmem41a, Edc3, Ppp4r3a, Sde2, Zfp174, Ctnnb1, Gstt1, Qtgal, Chst12, Entr1, Itga11, Gabpa, Zup1, Naa10, Cr1l,
Mylip, Socs4, Trit1, Ece1, Gprc5c, Gm266, Mmp17, Colec12, Cog8, Mfsd11, Ndufs1, Pla2g2e, Slc25a39, Cbx2, Ssr4, Ube3b, Mrpl3, Mapk6, Xpo4, Dbf4, Apex1, Sypl1, Trp53rka, Brd7, Sub1,
Ndrg4, Pcsk7, Wdr26, Acss3, Tlr4, Hnrnpa3, Hnrnpul2, Pex3, Btf3l4, Scap, Nubpl, Tor2a, Dhx57, Poglut3, Disp2, Ndc1, Mrps7, Senp2, Ube2f, Rrm2, Mrrf, Dnajc7, Mapkapk5, Rab6b, Cbln2,
Tpk1, Chchd2, Hyi, Maf1, Tpst2, Zfp493, Larp7, Actl6b, Rbm20, Yars2, Als2, G6pc3, Mettl13, Ubl3, Lamb3, Eef1akmt4, Mthfd2l, Acbd3, Agpat3, Vps9d1, Mrpl13, Cyb561, Zmat3, Dhodh, Cog2,
Mrpl18, Sclt1, 5730522E02Rik, Cxxc5, Slain1, Ddx4, Mcat, Zfas1, Gpr75, U2surp, Zcchc4, Qtrt2, Fbxo39, Elovl7, Vps26a, Banf1, Rbm41, Nop56, H2ac22, Riok1, Bloc1s3, Tpd52l1, Mrpl2, Ppp2cb, Wac,
Kank4, Ubxn7, Dnajb4, Rtl8b, Hs6st2, Ttc17, Snx18, Cyth1, Fam53b, Taf3, Adra1b, Onecut1, Chsy3, P2rx2, Mei1, Tbx18, Nrf1, Srsf2, Alg2, Paqr8, Slc33a1, Gm10941, Ipo5, Cotl1, Fbxl3,
Mtch2, Serpinf1, Brf2, Llgl2, Syk, Pnpt1, Ulk4, Slc4a11, Nme1, Uvssa, Nrcam, Nudt8, Zscan22, Man1c1, Pbrm1, Denr, Edil3, Pip4k2c, Jdp2, P2rx4, Stk11, Txnl1, Tmem51, Chmp6, Kcns3,
Birc6, Wars1, Nars1, Slc35b4, Rhoa, Prex1, Rc3h2, Sox12, Mydgf, Zc3h15, Zfp458, Pja1, Map3k7, Cnot7, Ints7, Acp7, Fam98c, Tbcd, Cntnap1, Atad3a, Slc26a2, G3bp2, Stkld1, Slc16a1, Rprd2,
Nfia, Chmp4b, Adck2, Ppm1g, Tsen34, Slc6a9, Alas1, Amz1, Atg16l1, Tcf4, Slc17a5, Tmem69, Zcchc14, Btbd2, Tbc1d20, Kbtbd4, Per2, Sh3kbp1, Kmt2a, Mrps24, Mboat1, Slc35a1, Nup42, Secisbp2, Nars2,
Creb1, Plpp5, Prkag2, Trak2, Rhoq, Cops2, Adrm1, Ndrg3, Lzts3, AK157302, Rdh5, Nucb1, Pnkp, Ostm1, Polh, Cstf2, Klhl15, Elac2, Coq3, Ypel4, Eogt, Decr1, Rpa1, Spire2, Fsd1l,
Kars1, Ndufs2, Naa40, Ambra1, Ptpn22, Emc9, Pus10, Spata33, Slc12a5, Pigt, Mplkip, Btbd8, Rpl35, Nt5c3, Mrpl39, S100pbp, Wdr89, Xpo7, Fpgt, Zfp771, Rbm39, Dnaja3, Trip4, 1810024B03Rik, Utp15,
Crocc, Crbn, Lonp1, Pum3, Dcun1d1, Ifitm6, Cox6a2, Cmpk1, Cfl1, Ccdc7b, Hccs, Son, Ablim2, Slc7a11, Pak2, Peds1, Edrf1, Kat2b, Tenm4, Pcdh19, Fibcd1, Ccdc3, Lrrc17, Spata17, Epb41,
Tle1, Mxd3, Clcn3, Adcy9, Cbx8, Vmn1r4, Cdh24, Zbtb21, Kdelr2, Ngly1, Acad8, Pxdc1, Cdh1, Rcc1, Spsb4, Gm27029, Nup54, Cnot2, Thap12, Slc37a3, Ubl4a, Nsd2, Ciao2a, Eif4e2, Mix23,
Alg3, St14, Slc7a2, Hmgxb3, Pkib, Eef1b2, Ighmbp2, Cnot6, Grip2, Dgat2, Fkbp4, Thbs3, Qrfprl, Wdsub1, Ss18, Mtdh, Dcp1a, Ipo13, Ap1s2, Gata3, Rhof, Ube2j1, Doc2b, Mipep, Cbln3,
Ap4s1, Mcm7, Cog6, Rps7, Hax1, Tns1, Gckr, Slc9a7, Acot2, Atp5pb, Map3k4, Gcgr, Zfp532, Cox5a, Fbxo7, Synj1, Piezo2, Enkur, Fbrsl1, L3mbtl4, Lmln, Ndufaf4, Apobec1, Nabp1, Fcf1,
Peli1, Gart, Noc3l, Spaca1, Ubr2, Plppr5, Ubr1, Parl, Drp2, Rimbp2, Rnf144a, Gtf3c3, Cfap298, Ythdf2, Eif3c, Letm1, Comtd1, Fzd4, Sbno1, Syde2, Smoc1, Niban1, Bmpr1b, Stk3, Ippk,
Cdk5rap3, Erg28, Cebpb, Fgf8, Derl3, Ascc3, Ube2g1, Wdr41, Ccn3, Bcl10, Gga3, Pbld1, Tmem222, Zfp644, Pnpla7, Hist1h2ap, Dennd2d, Gabrd, Krr1, Dnajc1, Zfp9, Grsf1, Fbxl7, Ppm1a, Pafah2,
Nuf2, Ddit4l, Kctd5, H2ac11, Mgat2, Ston1, B230217C12Rik, Vsir, 4930507D05Rik, Acads, Iqank1, Tomm70a, Icmt, Mpzl3, Upf2, St8sia6, Ap2b1, Mtnd1, Ankmy1, Abhd5, Arl10, Nfix, Mpnd, Spg11, Gm10308,
Zfyve28, Cxcl10, Tra2a, Airim, Tmem26, Enpp3, Trpm8, Lpcat3, Ppa1, Gabbr2, Cdkn1b, Oard1, Per1, Bcl2l14, Gng7, Brix1, Slc25a42, Nif3l1, Zbtb9, Oser1, Gadd45g, Rbm48, Wif1, Fgf16, Kremen1,
B4galt7, Plscr2, Ppp1r12a, Slc38a6, H2ax, Csk, Dlgap4, Asb7, Mapk1, Wnt9b, Ptch1, Nradd, Itpr3, Usp30, Kiaa0895, 3110070M22Rik, Tenm3, Tnfsf18, Gipc3, Noc4l, Usp53, Slc24a4, Trim44, Sned1, Ndfip2,
Sdcbp, Sgcd, Cenatac, Armc1, Ttc41, Cdca8, Wrap53, Vps33a, Rtn1, Mdga1, Meiosin, Shroom2, Ypel1, Gm12830, Ogg1, Arl4a, Dnm1, Mat2b, Tbc1d19, Nexmif, Cep120, Hepacam2, Ltv1, Blzf1, Amotl2,
Cramp1, Smarcc1, Mycl, Zkscan3, Tlk2, H2bc9, Alg1, Hnrnpab, Suv39h1, Acot7, Pakap, Dtwd1, Cutc, Mgmt, H3c1, Sdc4, Baalc, Rbbp8, Il6st, Ankrd37, Pex13, Cyb5d1, Fads6, Becn1, Sgsm2,
Rnf31, Unc5d, Tmed9, Alg9, Ift25, Dele1, Snx12, Pld5, Snf8, Mul1, A530084C06Rik, Map3k8, Sec61b, A730049H05Rik, Sco2, Slc6a2, Mcc, Rpusd4, Dusp6, Glyat, Slc16a12, Ltbr, Rnft2, Ppef2, Cenpw,
Smpd3, Fzd1, Hmgn2, Adgra1, Shprh, Clns1a, BC049762, Mnmip1, Tbc1d25, Clcn2, Ndufb5, Zdhhc16, Zmat5, Gba2, Ncald, Pold1, Lysmd1, Tmem106b, Btbd7, Sphk2, Inpp4b, Fbh1, Gpr37, Arf2, Stmn1,
Gys1, Ppig, Fam234b, Hdgf, Coasy, Slc5a6, Zdhhc2, Prrc1, Mertk, Klhl10, Zbtb33, Rpsa, Dmap1, Cdc16, Arhgap18, Boc, Ccnl1, Gan, Marveld3, Txndc12, Sir2l1, Sys1, Rbm5, Dcbld1, Sec16b,
Iqck, Lztr1, Efcc1, Mapk8, Lbr, Ccnd2, Yy1, Syvn1, Rragc, Creb3, Ankle2, Bola3, Kpnb1, Uqcc3, Purb, Plagl2, Rpl13a, Med17, Rassf1, Ppfia2, Sf3a2, Slc41a2, Tbc1d22b, Uqcr10, Wnk2,
Tmbim4, Cars1, Tnrc6c, Dhps, Cblc, Clasp1, Paqr3, Mast2, Tmem11, Guf1, Ndufc2, Myc, Ttyh2, Glipr2, Wdr7, Plcxd2, Fam219b, Bpnt1, Gstz1, Sec61a2, Ncoa6, Gm9955, Copg1, Gemin6, Rnmt,
Mdga2, Gm20503, Hic1, Tgfbrap1, Appl2, Rbak, Galnt2, Bcl9, Pcnp, Pigyl, Sgcb, Zfp804a, Usp4, Mitf, Rubcn, Arpc1b, Fndc7, Fas, Elavl2, Zbtb7b, Zfp386, Gprasp3, Agtpbp1, Nr1d2, Relch,
Hspa4, Ap5m1, Rwdd2a, Kansl3, Zc3h6, Scp2, Acad10, Usp40, Mkx, Osr2, Npas2, B930094E09Rik, Rcc2, Txn2, Ints14, Rev3l, Mterf4, Calm3, Pex12, Dnttip2, Pkp4, Tmem243, Rpp25l, Rogdi, Usp3,
Ttll5, Nme7, Paip2b, Fbxl12, Lman2, Rras2, Mettl25, Hyls1, Smu1, Akt3, Prdm16, Fam168a, Tfdp2, Drosha, Slx4ip, Mapk1ip1, Rnf149, Cox6c, Heyl, Map2k3, Morf4l1, Smox, Trpm7, Tbkbp1, Hspa14,
Cyp7b1, Mex3c, Eif3d, Mtif2, Rcor3, Abce1, Osbpl5, Tmc7, Mettl27, Nos2, Fchsd2, Acad11, Rasa1, Ascl4, H2ac7, Nf1, Ppp2r5e, Mterf3, Pla2g6, C1rl, Naglu, Myo1b, Cdkn2aip, Ap1s1, Tef,
Cfap20dc, Bloc1s1, Zfp58, Nol12, Eci2, Dcph1, Thap4, Rab3d, Tmem116, Otop3, Nsmf, Eif4g2, Polr3b, Gdnf, Lrsam1, Atic, Mdfic, She, Zmiz2, Dock4, Rnf111, Otop1, Npdc1, Emc7, Gps1,
Prr16, Mindy1, Lars1, Adamts6, Gatd3a, Tpr, Ifnar2, Srsf11, Dpp9, Ift80, Hook1, Cmc2, Kcnt2, Map1lc3b, Cep85, Pskh1, Nphp3, Ythdf1, Mfsd12, Sbno2, Pms2, Rsrc1, Dnajc16, Acer3, Itgb4,
Wdr3, Arhgap29, B4galnt3, 1700020L13Rik, Chmp7, Kcnab1, Pdxk, Pxylp1, Tgs1, Jarid2, Hlx, Nipal3, Rpl30, Foxo6, Grk2, Prl8a1, Ikzf3, Lrrc40, Fra10ac1, Morc3, Angel1, Sorcs2, Cdk6, Helq, Skic3,
Obi1, Creld1, Tomm20, Man2c1, Capza2, Myo9a, Chchd5, Ralgapa2, Rab43, Elp6, Slc6a20a, Bace1, Snx1, Gpbp1, Rdh10, Nufip1, Kif9, Slc35e4, Ccdc9, Ube2b, Rnf170, Mphosph8, Llph, Sertad1, Atg9a,
Unc13a, Lrrn4cl, Zdhhc5, Il1rl1, Safb, Chac1, Ak4, Fut4, Znrf2, Taf12, Iscu, Zfp148, Vipr2, Zfp787, Htatsf1, Gigyf2, Slc7a1, Cap1, Epb41l3, Rad52, Klhdc2, Dctn5, Bach2, Dtnb, Usp47,
Timm29, Hsf1, Fcho2, Nsun4, Vps28, Recql, Cmss1, Cebpa, Calr3, Tmem240, Mef2a, Tmem168, Twnk, Nkx2-2, Pld1, Dcakd, Atraid, Tex264, Cpne8, Bcl2l1, Rtkn, Mphosph6, Sp4, Sohlh2, Plekhm3,
Cnppd1, Fbxl9, Rgs6, Chordc1, Sh3bgrl, Csf1, Asxl2, Tcp1, Mafb, Snap23, Bbs5, Tdg, Itfg1, Dhrs13, Tspan12, Zc2hc1a, Adamts3, Nfib, Sec13, Cyp1b1, Fscn1, Napa, Blmh, Zfp874a, Smad1,
Dpy30, Zbtb48, Ltbp1, Rsph3a, Tomm40, Atf1, Vsig10, Bcl3, Tbc1d32, St18, Tnfrsf12a, Eif2a, Cct4, Ptpn1, Ndufv2, Cited2, Fez1, 6030452D12Rik, Il21r, Npat, Triap1, Ddx18, Khnyn, Ep400, Lipt1,
Rasgrf1, Mmp23, Tatdn3, Slc68a1, Commd1, Rab1a, Abhd11, Vapa, Kat8, Hat1, Zfp449, Frmd4a, Ndufab1, Dvl1, Lsm7, Trrap, Shroom3, Snai1, Enox1, Shld1, Lmo7, Dock3, Rap1b, Cox15, Cnnm2,
Tpcn1, Zbtb11, Nlrx1, Saxo6, 5730596B20Rik, Zbtb17, Zfp46, Eif4a1, Cntln, Itgav, Hnrnpa0, Furin, Gm49948, Dazap2, Klc2, Cnot12, Hbs1l, Mrpl16, Slc1a3, Prkra, Ptchd4, Ctnna3, Crlf3, Qrich1, Cog5,
Gm28036, Cpsf6, Arnt, Bend6, Svbp, Idh1, Taf5, Kif5b, Ntn3, Pik3c2a, Gpn3, Btf3, Pigq, Sugp1, Marchf6, Gns, Canx, Epc2, Faf1, Zfp639, Mael, Cops7a, Csde1, Ankrd23, Adamtsl3,
Tsen15, Ubn2, Nsmce3, Arap2, Psmd3, Pabpc4, Kif2a, Arhgef1, Ubc, A930002H24Rik, Txnip, Aicda, Cwc27, Numa1, Diaph1, Ing5, Cyren, Zfp74, Zhx2, Nfatc2, Rab23, Rpp14, Nhlrc1, Tbx3, Coro2a,
Fkbp1b, Klf4, Myo6, Aatf, Ubash3b, Rnf126, Unk, Mnt, Fosb, Pcid2, Pard6a, Frs2, Sgsm3, Cnn2, Rcor2, Epb41l1, Cryz, Slc6a3, Alcam, Cys1, Epo, Abr, Zfp790, Ptcd1, Pex11g,
Vamp4, Erp29, Afap1l1, Nnmt, Gmfg, Atp6v1h, Pfn2, Xndc1, Col5a2, Rmi1, Mtcl2, Sfxn4, Rreb1, Tex15, Coil, Blcap, Sf3a3, Lsm3, Srsf4, U2af1, Crtc1, Oxnad1, Lyrm1, Uba5, Washc4,
Mrps12, Gjc1, Clock, Erlec1, Gnpat, Ptges2, Phyhipl, Pdhb, Yap1, Ralbp1, Mrps15, Nfic, Oxr1, Ublcp1, Ppme1, Plppr4, Tex10, Idh3a, Chfr, Chrna7, Cd164, Slc72a1, Polq, Txnl4b, Optn,
Adamts18, Anapc10, Sec24a, Brca2, Spout1, Rbms1, Crmp1, Tubg1, Rwdd4a, Acox2, Dram1, Ggct, Zfp260, Tle3, Rab2b, Cfap61, Ifrd1, Cops9, Mlf1, Sinhcaf, Cct8, Drgx, Pacrg, Sugt1, Mon1a,
Mdm2, Kyat3, Msrb2, B4gat1, Marchf3, Ripply2, Ap5z1, Eif4ebp1, Trappc10, Gm5444, Gtf2e2, Knl1, Emp3, Rbsn, Arel1, Nthl1, Eme2, Tmem242, B4galt3, Rgs10, Shmt2, Rad23b, Scrib, Gnpda1, Plxna3,
Agap1, Mlxipl, Clptm1, Manea, Prelid3a, Eloa, Zhx3, G430095P16Rik, Lrfn4, Kif23, Ccny, Zfp384, Etv6, Dhx33, Septin7, Epha2, Kbtbd12, Ctsh, Adam19, Cacnb1, Zc3hav1, Dnaaf1, Dnaaf19, Heatr6, Gja1,
Kdm8, Trafd1, Nova1, Dennd11, Ercc5, Med22, Lamtor5, Trip12, Idi1, Pik3ca, Maco1, Itm2b, Tmem109, Trappc5, Lifr, Asb3, Adgrv1, Rbm12, Necap2, Trappc11, Tdrd7, Rbm33, Surf6, Zap70, Cntd1,
Rptor, Tmem230, Ccdc191, Ifi27, Rcbtb1, Lrig2, Tbc1d5, Lmf1, Fcgr2b, Slc37a2, Tmem248, Dnah7a, Slc30a1, Sptbn1, Elf4, Ptges3, Cers6, Mrpl9, Rhod, Serpinb9b, Atp12a, Gm17535, Daam1, Vps8, Repin1,
Grip1, Nbas, Pgrmc2, Dhx8, Rer1, Gab2, Ccdc15, Pxk, Myo5a, Trmt44, Got1, Atosa, Vldlr, Sucla2, 1110004F10Rik, Vps13b, Dsg2, Spata1, Sft2d1, Eif4enif1, Tom1l2, Chd6, Luzp1, Ube2d3, Zfp354c,
Dydc1, Ifngr2, Zfp1, H4c1, H3c2, Dgkg, Nfasc, Pdp1, Kif13b, Mov10, Kdm7a, Hipk3, Polg, Kmt5a, Ttc34, Hsd17b14, Ciz1, Grb2, Pibf1, Smc4, Hmces, Tmem214, Ffar2, Pik3ap1, Thsd7b,
Pip5k1a, Rnf216, Ddhd2, Rmi2, Mto1, Chdh, Zbtb14, Gls2, Pgbd1, Atp5mc1, Cttnbp2, Fhod1, Htra1, Ubxn4, Ncoa2, Nudt13, Usp6nl, Znhit1, Dock9, Oxld1, Sumo1, Farp1, Timm23, Cfap97, Poglut1,
Micos13, Hps5, Gpsm1, Fam162a, Rhob, Vrk1, Rpia, Phf12, Prss16, Fam120a, Nsun5, Gm10717, Gtf2h1, Stox2, Ssmem1, Plekhj1, Akap3, Lin9, Pdcd6ip, Dhx58, Gcsh, Oaf, Fbxw4, Acp6, Trmt10a,
Mrpl11, Mmp19, Pofut2, Msto1, Phf7, Nxf1, Yrdc, Chst8, Ddx25, Aagab, Nedd8, Zfp219, Tfdp1, Eif4b, Ipp, Tm9sf3, Srd5a1, Gpatch3, Natd1, Med25, Uggt1, B3galnt2, Eif2b2, Slco1a5, Lrp6,
Ccno, Mpv17l2, Uba6, Tmem120b, Tmem192, Spg21, Nt5c2, Nupr1, Arrb1, Fem1b, Efr3a, 4930519G04Rik, Adar, Tdrd5, Caprin2, Tmem86a, Smagp, Klf3, Ubr4, Cwf19l2, Slc10a3, Gabrb3, Ncs1, Usp15, Atp8b5,
Ogn, Rab15, Plekha7, Cdk5rap1, Tcf3, Ppargc1b, Spon1, Kdm2b, Reps2, Ergic3, Acad9, Brf1, Map7d2, Kif5c, Carmil1, Ndufs3, Agfg1, Sri, Gulp1, Atf3, Rora, Eif2s3y, Qki, Stxbp3, Cep76,
Kif12, Arih2, Champ1, Bcar3, Arfgap1, Tnrc18, Tlcd3a, Taok1, Srrd, Smarcd3, Tal1, Gabpb1, Abcb8, Efcab14, Zfp759, Bri3bp, Krtcap2, Dpy19l1, Actr3b, Srrm2, Meaf6, Ca9, Cul9, Rasl11b, Epha7,
Rrp15, Atl2, Pgap4, Thoc6, Dnaaf10, Phyhd1, Anks3, Rhot2, Nek6, Zfp35, Spin1, Stum, Tctn3, Rpl8, Mob1a, Gpr156, Rnf130, Prickle2, Fnbp4, Tdrd1, Ttbk2, Cacnb3, Tmcc2, Pex11a, Zfp748,
Lin7b, Zfp472, 2210016L21Rik, Pi4k2a, Pitpnb, Cops4, Abca2, Cox20, Calm1, Amph, Nr1h3, Plec, Commd7, Toe1, Gatad2a, Dock11, Pttg1ip, Plekha4, Tssk6, Frs3, Cars2, Fahd1, Mpg, Rangap1, Gm12258,
Rbm4b, Tph1, Ccni, Ubxn1, Skic8, Parva, Dclre1c, Golga3, Tsc22d2, Sav1, Atf5, Ndufv1, Atrn, Polr2e, Epm2aip1, Ptger4, Azi2, Nub1, Runx2, Slc26a11, Ankrd1, Nck1, Srcap, Mtus1, Armc9,
Aldh9a1, Oxsr1, Chchd6, Rab40b, Srgap1, Psme4, Fkbp15, Auh, Trip13, Mettl6, Palm, Herc2, Marveld2, Brd4, Mbtps1, Thrb, Ttc4, Zc3h10, Coq5, Mroh5, Ccdc80, Tnfaip1, Smad7, Pdgfc, Zfp708,
Isg20, Gskip, Ihh, Hspd1, Ivns1abp, Msh6, Mtx2, Cadps2, Tars2, Hps1, Inpp5k, Tada1, Nle1, Xntrpc, Arhgap11a, Sspo, Selenoi, Hgh1, Elovl4, Lztfl1, Smg1, Pigx, Snn, Fbxw9, Stpg2,
Zbed3, Ankib1, Mtx1, H2az2, Eftud2, Slc66a2, Phf8, Tceanc, Ppp4r4, Spesp1, Whamm, Cab39l, Fhdc1, Samd8, Flt1, Iqsec1, Actn4, Pkn3, Tsen2, Trp53bp1, Ptdss1, Brap, Niban3, Banp, Spns1,
Zcchc2, Sec61g, Hspa4l, Calu, Ncln, Pdgfrb, Cdon, Gm20458, Abcf3, Serpini1, Rerg, Glis3, Mrps18c, Thtpa, Aurkaip1, Ankef1, Ism2, Mri1, Vasp, Zfp280b, Abhd12, Cpne3, Rars2, Tppp, Pou4f1,
Zdhhc3, Abcg2, Clcn5, Marcks, Paip1, Mmp11, Pcmt1, Them4, Tollip, Smurf1, Top3b, Zbed4, Naa35, Slk, Cluh, Rbm46, Znrf3, Sppl3, Ccne2, Mrto4, Wiz, Drc8, Dbndd2, H2ac6, Serinc3,
Xrn2, Cfap410, Plch1, Ppil4, A930033H14Rik, Rnf8, Hs6st1, Man2a1, Fktn, Zfp91, Sv2c, Nkap, Samd13, Cdh23, Fads1, Dock5, Abcg4, Rapgef6, Sema4b, Naaa, Rpl18, Etf1, Lsp1, Catsper2, Khdc4,
Acat2, Polb, A730061H03Rik, Aoc1l1, Zfhx4, Adpgk, Trub2, Cirbp, Fbxo9, Cbfb, Capn7, Nup214, Trim13, Ppp1cb, Cdc40, Nrg4, Dpagt1, Fam193a, Vmn2r3, Plekhg4, Pknox1, Gnaz, Gm7008, Nek11, Pex11b,
Fam168b, Itga6, Lamtor1, Rhot1, Slc22a4, Dhrs7, Trmt5, Sh3bgrl3, Prdm11, Bambi, Sgpp2, Egr1, Cp, Sel1l, Prkag1, Zfp566, Tmem62, Copg2, Mrps25, Trim24, Akap9, Cd34, Rad21, Gdf9, Asf1a,
Adcy7, Slc4a1ap, Serbp1, Pdia4, Mboat7, Hdgfl3, Foxj3, Sgsh, Twsg1, Cnpy2, Oga, Ints12, Dars2, Iffo2, Esyt1, Cfi, Selp, Crtac1, Dzip1, Ncoa7, Agrn, Ikbip, Smim8, Ahnak, Cct2,
Exosc7, Shc2, Matk, Calcrl, Adipor1, Poli, Uqcrq, Yaf2, Rrp1b, Tspan1, Ndrg1, Malt1, Polr1b, Mrps31, Smyd2, Asic4, Mrpl21, Xpot, Stap2, Coq2, Ky, Nisch, Tnfaip3, Pck2, Ddhd1,
Hsdl1, Nmt1, Gpr176, Lrrc8d, Tbc1d9b, Foxp2, Fau, Alpl, Spata31e2, Gak, Dpy19l4, Znfx1, Ddx43, Zdhhc6, L3mbtl3, Sdccag8, Sertm1, Lrmda, Eed, Chek2, Plk3, Usp21, Ccdc137, Batf2, Rbm4,
Dusp1, Cdnf, Dap3, Nup133, Atg13, Ppara, Zfand4, Cask, Tut1, Mif4gd, Rela, Necap1, Pradc1, Ywhaq, Ildr2, Atxn2, St3gal4, Htatip2, Atp1a1, Irf9, Dnaja2, Ssh2, Zfp142, H2bc4, Pwwp3a,
Tom1l1

Transcription factor: Atf4 (activating transcription factor 4)
